Gene list: central nervous system neuron axonogenesis (GO:0021955)
Species: Drosophila melanogaster
Database: FlyEnrichr library GO Biological Process GeneRIF Predicted zscore
Set type: genes predicted for the term from their co-expression with genes already linked to it

Genes (32):
Acn, Ada2a, AGO1, brat, Cap-H2, Cip4, Cyfip, DIP2, Dscam1, elav, ewg, Fak, fra, Gprk2, jing, kuz, pod1, pon, pzg, robo1, Snoo, spdo, Src42A, Sulf1, tara,
TBPH, Traf4, trio, Trl, unc-5, Wnt5, zfh2
